Organism: Danio rerio
Source: Gene Ontology annotations
Aspect: molecular function
Evidence codes: IBA biological aspect of ancestor; ISS sequence or structural similarity

Genes annotated directly (2):
- nbn (nibrin): enables, ISS
- uvssa (UV-stimulated scaffold protein A): enables, ISS

Genes annotated directly: enables, IBA (5):
- mbd1a (methyl-CpG binding domain protein 1a)
- mbd1b (methyl-CpG binding domain protein 1b)
- topbp1 (DNA topoisomerase II binding protein 1)
- baz2a (bromodomain adjacent to zinc finger domain, 2A)
- rad17 (RAD17 checkpoint clamp loader component)

Further genes annotated to more specific terms (35):
mdc1, phf14, brd1b, dnajc2, uimc1, chd1l, prkcbp1l, tdrd3, setdb1b, cdyl, zgc:152774, kdm6bb, zmynd8, brd4, rag2, brd3a, brd7, brpf3a, hdgfl2, setdb1a, suv39h1a, jade2, tonsl, zmynd11, uhrf1,
phf8, phf2, mllt10, jade1, tp53bp1, brd9, lrwd1, spina, jade3, brpf3b

GO term: chromatin-protein adaptor activity
An adaptor activity that brings together a protein and a region of the chromatin, such as a nucleosome, to establish or maintain the chromatin localization of the protein, or the complex to which it belongs.
Identifier: GO:0140463
Synonyms: chromatin adaptor; chromatin adaptor activity; chromatin receptor; chromatin-protein adaptor; protein-chromatin adaptor activity
Parent terms: is a protein-macromolecule adaptor activity
Child terms with annotated genes: histone reader activity (35)
